# hypophosphatemic nephrolithiasis/osteoporosis 1

Organism: Caenorhabditis elegans
Source: Alliance of Genome Resources disease annotations
Evidence codes: IEA electronic annotation

A hypophosphatemic nephrolithiasis/osteoporosis that has material basis in heterozygous mutation in the SLC34A1 gene on chromosome 5q35.

Associated genes (1):
- ZK563.2 (Sodium-dependent phosphate transport protein 2B): implicated via orthology, IEA based on SLC34A1 (Hsa)

Identifier: DOID:0080077
Synonyms: NPHLOP1
Parent terms: is a autosomal dominant disease; is a hypophosphatemic nephrolithiasis/osteoporosis
